Organism: Homo sapiens
Source: Harmonizome dataset ChEA Transcription Factor Binding Site Profiles
Set type: transcription factor binding site profile
Association: gene-transcription factor binding site profile associations from low-throughput or high-throughput transcription factor functional studies
Measurement: association by data aggregation

Genes (52):
- ACCS (1-aminocyclopropane-1-carboxylate synthase homolog (inactive))
- AP1S2 (adaptor related protein complex 1 subunit sigma 2)
- BTN2A2 (butyrophilin subfamily 2 member A2)
- C4A (complement C4A (Chido/Rodgers blood group))
- CACYBP (calcyclin binding protein)
- CALML3 (calmodulin like 3)
- CEP63 (centrosomal protein 63)
- CNOT7 (CCR4-NOT transcription complex subunit 7)
- COG5 (component of oligomeric golgi complex 5)
- DLX6 (distal-less homeobox 6)
- DVL2 (dishevelled segment polarity protein 2)
- ECSIT (ECSIT signaling integrator)
- ENO1 (enolase 1)
- FIS1 (fission, mitochondrial 1)
- FOS (Fos proto-oncogene, AP-1 transcription factor subunit)
- GORASP1 (golgi reassembly stacking protein 1)
- GTPBP3 (GTP binding protein 3, mitochondrial)
- IGHA1 (immunoglobulin heavy constant alpha 1)
- IQCH (IQ motif containing H)
- KDM3A (lysine demethylase 3A)
- KIR2DL3 (killer cell immunoglobulin like receptor, two Ig domains and long cytoplasmic tail 3)
- KIR2DS4 (killer cell immunoglobulin like receptor, two Ig domains and short cytoplasmic tail 4 (gene/pseudogene))
- KIR3DL1 (killer cell immunoglobulin like receptor, three Ig domains and long cytoplasmic tail 1)
- KMT2E (lysine methyltransferase 2E (inactive))
- KRT14 (keratin 14)
- KRTAP5-9 (keratin associated protein 5-9)
- LRTOMT (leucine rich transmembrane and O-methyltransferase domain containing)
- MARCO (macrophage receptor with collagenous structure)
- MAT2A (methionine adenosyltransferase 2A)
- MRPL47 (mitochondrial ribosomal protein L47)
- MSH3 (mutS homolog 3)
- MYLK (myosin light chain kinase)
- NBPF11 (NBPF member 11)
- NBPF14 (NBPF member 14)
- NIN (ninein)
- NPL (N-acetylneuraminate pyruvate lyase)
- OR14K1 (olfactory receptor family 14 subfamily K member 1)
- PARVG (parvin gamma)
- PLOD3 (procollagen-lysine,2-oxoglutarate 5-dioxygenase 3)
- PSMA2 (proteasome 20S subunit alpha 2)
- RBM12B (RNA binding motif protein 12B)
- RNASE7 (ribonuclease A family member 7)
- RUMY4 (RUMY family member 4)
- SGK1 (serum/glucocorticoid regulated kinase 1)
- SLC7A5P2 (solute carrier family 7 member 5 pseudogene 2)
- SRSF2 (serine and arginine rich splicing factor 2)
- TLR4 (toll like receptor 4)
- TMED1 (transmembrane p24 trafficking protein 1)
- TMEM14C (transmembrane protein 14C)
- TNFRSF9 (TNF receptor superfamily member 9)
- TRAF2 (TNF receptor associated factor 2)
- ZFAND3 (zinc finger AN1-type containing 3)

Set: CIITA-18437201-Raji B cells and iDC-human
Study: PMID:18437201
